Aortic Valve Calcification
Homo sapiens, Enrichr library GeDiPNet 2023

Set type: genes associated with a disease
Resource: http://gedipnet.bicnirrh.res.in/

Genes (14):
- LMNA (lamin A/C)
- IFIH1 (interferon induced with helicase C domain 1)
- HGD (homogentisate 1,2-dioxygenase)
- SLC20A1 (solute carrier family 20 member 1)
- AKT1 (AKT serine/threonine kinase 1)
- SMAD6 (SMAD family member 6)
- GBA1 (glucosylceramidase beta 1)
- LINC01708 (long independently transcribed non-coding RNA 1708)
- NOTCH1 (notch receptor 1)
- ROBO4 (roundabout guidance receptor 4)
- LPA (lipoprotein(a))
- NKX2-5 (NK2 homeobox 5)
- TP53 (tumor protein p53)
- GATA5 (GATA binding protein 5)
